Organism: Homo sapiens
Source: Enrichr library PFOCR Pathways 2023
Set type: genes read from a pathway figure of a published paper
Resource: https://pfocr.wikipathways.org/

Genes (16):
- BAMBI (BMP and activin membrane bound inhibitor)
- BMPR2 (bone morphogenetic protein receptor type 2)
- DAXX (death domain associated protein)
- FST (follistatin)
- IFNG (interferon gamma)
- MYC (MYC proto-oncogene, bHLH transcription factor)
- NODAL (nodal growth differentiation factor)
- PITX2 (paired like homeodomain 2)
- SKP1 (S-phase kinase associated protein 1)
- SMAD2 (SMAD family member 2)
- SMAD3 (SMAD family member 3)
- SMAD4 (SMAD family member 4)
- SMAD6 (SMAD family member 6)
- SMAD7 (SMAD family member 7)
- TGFBR1 (transforming growth factor beta receptor 1)
- TNF (tumor necrosis factor)

Set: PMC6826985 F7
Study: PMC6826985
